receptor ligand inhibitor activity
Sus scrofa, Gene Ontology annotations

Binds to and decreases the activity of the ligand of a signaling receptor.

Identifier: GO:0141069
Synonyms: signaling receptor ligand inhibitor activity
Parent terms: is a molecular function inhibitor activity
Aspect: molecular function
Evidence codes: IBA biological aspect of ancestor; IEA electronic annotation

Genes annotated directly (1):
- TMEFF1 (transmembrane protein with EGF like and two follistatin like domains 1): enables, IBA; IEA

Genes annotated directly: enables, IEA (8):
CER1, CRHBP, GREM1, IGFBP2, LRRC32, LTBP1, NBL1, NRROS
